# Hemorrhage or hematoma complicating a procedure

Organism: Homo sapiens
Source: Enrichr library PheWeb 2019
Set type: genes mapped to variants associated with a trait
Resource: http://pheweb.sph.umich.edu/

Genes (15):
- AGTPBP1 (ATP/GTP binding carboxypeptidase 1)
- BMAL1 (basic helix-loop-helix ARNT like 1)
- CIMIP5 (ciliary microtubule inner protein 5)
- CPAMD8 (C3 and PZP like alpha-2-macroglobulin domain containing 8)
- HIP1 (huntingtin interacting protein 1)
- IP6K3 (inositol hexakisphosphate kinase 3)
- IPO9 (importin 9)
- ITPR3 (inositol 1,4,5-trisphosphate receptor type 3)
- LEMD2 (LEM domain nuclear envelope protein 2)
- MLN (motilin)
- MUC7 (mucin 7, secreted)
- NAV1 (neuron navigator 1)
- SLC36A4 (solute carrier family 36 member 4)
- TPRG1 (tumor protein p63 regulated 1)
- UQCC2 (ubiquinol-cytochrome c reductase complex assembly factor 2)
